Organism: Danio rerio
Source: FishEnrichr library Anatomy GeneRIF Predicted zscore
Set type: genes predicted for the term from their co-expression with genes already linked to it

Genes (43):
dlx3b, gpc4, dla, fgf3, sec31a, sox32, dld, sae1, metap2b, wnt2, net1, alcamb, foxc1a, greb1, wls, her8a, olig4, cemip2, bmp2b, nkx2.7, wnt5b, sfrp5, hmx4, nrarpa, cyp26b1,
dlx5a, wnt8-2, hoxd4a, crabp2a, smo, amotl2a, gata2a, frem1b, meox1, cdx4, gli2a, msgn1, lamb1a, selenon, vangl2, tp63, sulf1, cdh2

Set: cloaca
